microRNA set: Zfp445
Species: Mus musculus
Database: miEAA, miRTarBase mature

microRNAs (3):
mmu-miR-7b-5p, mmu-miR-149-5p, mmu-miR-541-5p
